GO term: negative regulation of DNA recombination
Species: Candida albicans SC5314
Database: Gene Ontology annotations
Description: Any process that stops, prevents, or reduces the frequency, rate or extent of DNA recombination.
Identifier: GO:0045910
Synonyms: down regulation of DNA recombination; down-regulation of DNA recombination; downregulation of DNA recombination
Parent terms: is a regulation of DNA recombination; is a negative regulation of DNA metabolic process
Regulates: negatively regulates DNA recombination
Child terms with annotated genes: negative regulation of DNA recombination at telomere (1)
Aspect: biological process
Evidence codes: IBA biological aspect of ancestor

Genes annotated directly (1):
- HHO1 (histone): involved in, IBA

Further genes annotated to more specific terms (1):
SIR2
